Organism: Homo sapiens
Source: TransmiR v3, ChIP-seq

Level 1: binding at a predicted promoter (159):
hsa-mir-4772, hsa-mir-4720, hsa-mir-8087, hsa-mir-4795, hsa-mir-10526, hsa-mir-3169, hsa-mir-889, hsa-mir-4434, hsa-mir-580, hsa-mir-6724-1, hsa-mir-421, hsa-mir-6131, hsa-mir-548v, hsa-mir-7846, hsa-mir-133a-1, hsa-mir-12113, hsa-mir-4746, hsa-mir-7-2, hsa-mir-6885, hsa-mir-4710, hsa-mir-486-1, hsa-mir-612, hsa-mir-548ae-1, hsa-mir-29c, hsa-mir-138-1,
hsa-mir-4452, hsa-mir-544a, hsa-mir-3926-2, hsa-mir-4765, hsa-mir-545, hsa-mir-4796, hsa-mir-548aq, hsa-mir-449c, hsa-mir-4315-1, hsa-mir-4764, hsa-mir-186, hsa-mir-5585, hsa-mir-6724-4, hsa-mir-6833, hsa-mir-1468, hsa-mir-4787, hsa-mir-4715, hsa-mir-6724-2, hsa-mir-5087, hsa-mir-4779, hsa-mir-6715b, hsa-mir-487b, hsa-mir-1179, hsa-mir-1243, hsa-mir-761,
hsa-mir-10396b, hsa-mir-1185-2, hsa-mir-374b, hsa-mir-3130-1, hsa-mir-101-2, hsa-mir-548s, hsa-mir-6790, hsa-mir-4771-1, hsa-mir-4484, hsa-mir-3646, hsa-mir-4511, hsa-mir-3128, hsa-mir-554, hsa-mir-4427, hsa-mir-649, hsa-mir-1825, hsa-mir-548ac, hsa-mir-30a, hsa-mir-5700, hsa-mir-4683, hsa-mir-6129, hsa-let-7c, hsa-mir-6815, hsa-mir-6721, hsa-mir-3939,
hsa-mir-3648-1, hsa-mir-3667, hsa-mir-6875, hsa-mir-1471, hsa-mir-3679, hsa-mir-4531, hsa-mir-4669, hsa-mir-5088, hsa-mir-6762, hsa-mir-6513, hsa-mir-1913, hsa-mir-449b, hsa-mir-3165, hsa-mir-6771, hsa-mir-3127, hsa-mir-548q, hsa-mir-6825, hsa-mir-4709, hsa-mir-3059, hsa-let-7a-2, hsa-mir-449a, hsa-mir-1233-2, hsa-mir-6728, hsa-mir-3924, hsa-mir-21,
hsa-mir-4664, hsa-mir-1185-1, hsa-mir-651, hsa-mir-5188, hsa-mir-9986, hsa-mir-582, hsa-mir-6724-3, hsa-mir-3160-1, hsa-mir-12128, hsa-mir-645, hsa-mir-3675, hsa-mir-8082, hsa-mir-374a, hsa-mir-4261, hsa-mir-663b, hsa-mir-100, hsa-mir-125b-2, hsa-mir-4271, hsa-mir-6084, hsa-mir-12136, hsa-mir-34a, hsa-mir-3688-1, hsa-mir-5186, hsa-mir-381, hsa-mir-6799,
hsa-mir-655, hsa-mir-12124, hsa-mir-125b-1, hsa-mir-12118, hsa-mir-4696, hsa-mir-539, hsa-mir-6818, hsa-mir-3907, hsa-mir-6843, hsa-mir-9898, hsa-mir-99a, hsa-mir-4632, hsa-mir-7976, hsa-mir-504, hsa-mir-10401, hsa-mir-3680-1, hsa-mir-1263, hsa-mir-568, hsa-mir-200c, hsa-mir-3135a, hsa-mir-7850, hsa-mir-8065, hsa-mir-22, hsa-mir-609, hsa-mir-32,
hsa-mir-29b-2, hsa-mir-6074, hsa-mir-548o, hsa-mir-4672, hsa-mir-6779, hsa-mir-8075, hsa-mir-1-2, hsa-mir-7157, hsa-mir-141

Level 2: binding at a promoter supported by high-throughput data (29):
- hsa-mir-6769a
- hsa-mir-98
- hsa-mir-4435-1
- hsa-mir-30c-1
- hsa-mir-6797
- hsa-mir-4727
- hsa-mir-4435-2
- hsa-mir-648
- hsa-mir-140
- hsa-mir-6766
- hsa-mir-1290
- hsa-mir-4655
- hsa-mir-6735
- hsa-mir-4461
- hsa-mir-933
- hsa-mir-4458
- hsa-mir-6755
- hsa-mir-4750
- hsa-mir-7111
- hsa-mir-593
- hsa-mir-553
- hsa-mir-4485
- hsa-mir-6516
- hsa-mir-30e
- hsa-mir-4642
- hsa-mir-4523
- hsa-mir-4695
- hsa-mir-6133
- hsa-let-7f-2

Transcription factor: MAFF (MAF bZIP transcription factor F)
